# response to ethanol

Organism: Gallus gallus
Source: Gene Ontology annotations
Aspect: biological process
Evidence codes: IEA electronic annotation

Any process that results in a change in state or activity of a cell or an organism (in terms of movement, secretion, enzyme production, gene expression, etc.) as a result of an ethanol stimulus.

Genes annotated directly: involved in, IEA (6):
GOT2, GRIN1, GRIN2A, GRIN2B, GRIN3A, TH

Further genes annotated to more specific terms (4):
- ADCY7 (adenylate cyclase 7)
- CRHBP (corticotropin releasing hormone binding protein)
- DBH (dopamine beta-hydroxylase)
- GLRA1 (glycine receptor alpha 1)

Identifier: GO:0045471
Parent terms: is a response to alcohol
Child terms with annotated genes: behavioral response to ethanol (2); cellular response to ethanol (2)
